Disease: obesity due to melanocortin 4 receptor deficiency
Species: Homo sapiens
Database: GenCC gene-disease validity submissions
Identifier: MONDO:0019115

Genes (1):
- MC4R (melanocortin 4 receptor): supportive (autosomal dominant, Orphanet) PMID:10903343; strong (semidominant, PanelApp Australia) PMID:29970488
